Disease: agammaglobulinemia 6
Species: Rattus norvegicus
Database: Rat Genome Database disease ontology annotations
Description: An agammaglobulinemia that has material basis in homozygous mutation in the CD79B gene on chromosome 17q23.
Identifier: DOID:0081138
Synonyms: Agammaglobulinemia 6, Autosomal Recessive; AGAMMAGLOBULINEMIA, AUTOSOMAL RECESSIVE, DUE TO CD79B DEFECT; AGM6
Parent terms: is a autosomal recessive disease; is a agammaglobulinemia
Evidence codes: ISO sequence orthology

Genes annotated directly (1):
- Cd79b (CD79b molecule): ISO from OMIM; ISO from ClinVar PMID:16199547
